microRNA set: white fat cell differentiation (GO:0050872)
Species: Homo sapiens
Database: miEAA, GO Annotations indirect mature

microRNAs (192):
hsa-let-7b-5p hsa-let-7c-5p hsa-miR-1-3p hsa-miR-103a-2-5p hsa-miR-10b-5p hsa-miR-1200 hsa-miR-1224-3p hsa-miR-124-3p hsa-miR-1253 hsa-miR-125a-3p hsa-miR-126-3p hsa-miR-128-3p hsa-miR-130a-3p hsa-miR-130b-3p hsa-miR-132-3p hsa-miR-133a-3p hsa-miR-133b hsa-miR-137-3p hsa-miR-138-5p hsa-miR-141-3p hsa-miR-142-5p hsa-miR-150-5p hsa-miR-155-3p hsa-miR-155-5p hsa-miR-181a-5p
hsa-miR-181b-5p hsa-miR-181c-5p hsa-miR-181d-5p hsa-miR-1827 hsa-miR-186-3p hsa-miR-186-5p hsa-miR-192-3p hsa-miR-192-5p hsa-miR-199a-5p hsa-miR-199b-5p hsa-miR-200c-3p hsa-miR-204-5p hsa-miR-20a-5p hsa-miR-20b-5p hsa-miR-21-5p hsa-miR-215-5p hsa-miR-216a-5p hsa-miR-217-5p hsa-miR-218-5p hsa-miR-22-3p hsa-miR-221-3p hsa-miR-2355-3p hsa-miR-23b-3p hsa-miR-24-3p hsa-miR-25-3p
hsa-miR-26a-5p hsa-miR-27a-3p hsa-miR-27b-3p hsa-miR-27b-5p hsa-miR-29b-2-5p hsa-miR-29c-3p hsa-miR-3065-5p hsa-miR-30a-5p hsa-miR-30b-5p hsa-miR-30c-5p hsa-miR-30d-5p hsa-miR-30e-5p hsa-miR-3130-3p hsa-miR-3133 hsa-miR-3187-3p hsa-miR-3190-5p hsa-miR-32-5p hsa-miR-331-3p hsa-miR-335-5p hsa-miR-339-5p hsa-miR-340-5p hsa-miR-342-3p hsa-miR-34a-3p hsa-miR-34a-5p hsa-miR-363-3p
hsa-miR-3664-3p hsa-miR-3667-3p hsa-miR-367-3p hsa-miR-3692-5p hsa-miR-373-3p hsa-miR-378a-5p hsa-miR-3926 hsa-miR-3929 hsa-miR-3934-5p hsa-miR-425-3p hsa-miR-4251 hsa-miR-4257 hsa-miR-4281 hsa-miR-4289 hsa-miR-4324 hsa-miR-4325 hsa-miR-4328 hsa-miR-4433a-3p hsa-miR-4435 hsa-miR-4474-5p hsa-miR-4478 hsa-miR-449a hsa-miR-449b-5p hsa-miR-4533 hsa-miR-4534
hsa-miR-4539 hsa-miR-4540 hsa-miR-4649-3p hsa-miR-4653-3p hsa-miR-4679 hsa-miR-4681 hsa-miR-4695-5p hsa-miR-4699-3p hsa-miR-4701-5p hsa-miR-4711-5p hsa-miR-4715-5p hsa-miR-4722-5p hsa-miR-4724-5p hsa-miR-4731-5p hsa-miR-4747-5p hsa-miR-4768-3p hsa-miR-4776-3p hsa-miR-485-5p hsa-miR-495-3p hsa-miR-500a-3p hsa-miR-500a-5p hsa-miR-501-5p hsa-miR-507 hsa-miR-5087 hsa-miR-5089-5p
hsa-miR-510-5p hsa-miR-512-5p hsa-miR-5189-3p hsa-miR-5196-5p hsa-miR-520c-3p hsa-miR-541-5p hsa-miR-543 hsa-miR-544b hsa-miR-548at-5p hsa-miR-548av-3p hsa-miR-548s hsa-miR-555 hsa-miR-557 hsa-miR-5580-3p hsa-miR-5589-5p hsa-miR-5590-3p hsa-miR-561-3p hsa-miR-5688 hsa-miR-5690 hsa-miR-571 hsa-miR-588 hsa-miR-590-5p hsa-miR-6078 hsa-miR-619-5p hsa-miR-640
hsa-miR-644a hsa-miR-645 hsa-miR-6506-5p hsa-miR-6514-5p hsa-miR-6515-3p hsa-miR-659-3p hsa-miR-664a-3p hsa-miR-665 hsa-miR-670-5p hsa-miR-6715a-3p hsa-miR-6734-3p hsa-miR-6758-3p hsa-miR-676-3p hsa-miR-6765-3p hsa-miR-6770-5p hsa-miR-6771-5p hsa-miR-6778-3p hsa-miR-6790-3p hsa-miR-6804-3p hsa-miR-6808-5p hsa-miR-6811-3p hsa-miR-6815-3p hsa-miR-6821-3p hsa-miR-6847-5p hsa-miR-6861-5p
hsa-miR-6868-3p hsa-miR-6884-5p hsa-miR-6893-5p hsa-miR-7-1-3p hsa-miR-7-2-3p hsa-miR-7112-3p hsa-miR-7160-5p hsa-miR-764 hsa-miR-7703 hsa-miR-7977 hsa-miR-8064 hsa-miR-8082 hsa-miR-8485 hsa-miR-9-5p hsa-miR-92a-3p hsa-miR-92b-3p hsa-miR-940
